# Gastric Adenocarcinoma

Organism: Homo sapiens
Source: DisGeNET, curated associations
Class: Neoplastic Process

Associated genes (45):
- CTNNB1 (catenin beta 1): score 0.44; CGI; 0 papers
- ERBB3 (erb-b2 receptor tyrosine kinase 3): score 0.41; CGI; 0 papers
- NRAS (NRAS proto-oncogene, GTPase): score 0.40; CGI; 0 papers
- ROS1 (ROS proto-oncogene 1, receptor tyrosine kinase): score 0.32; UNIPROT; 0 papers
- MAPK14 (mitogen-activated protein kinase 14): score 0.31; UNIPROT; 0 papers
- EPHA2 (EPH receptor A2): score 0.31; UNIPROT; 0 papers
- MLH1 (mutL homolog 1): score 0.31; CGI; 0 papers
- ACVR2A (activin A receptor type 2A): score 0.30; UNIPROT; 0 papers
- ATM (ATM serine/threonine kinase): score 0.30; UNIPROT; 0 papers
- AXL (AXL receptor tyrosine kinase): score 0.30; UNIPROT; 0 papers
- BMPR1A (bone morphogenetic protein receptor type 1A): score 0.30; UNIPROT; 0 papers
- BMPR1B (bone morphogenetic protein receptor type 1B): score 0.30; UNIPROT; 0 papers
- BRDT (bromodomain testis associated): score 0.30; UNIPROT; 0 papers
- EPHA8 (EPH receptor A8): score 0.30; UNIPROT; 0 papers
- EPHB1 (EPH receptor B1): score 0.30; UNIPROT; 0 papers
- EPHB4 (EPH receptor B4): score 0.30; UNIPROT; 0 papers
- ERN1 (endoplasmic reticulum to nucleus signaling 1): score 0.30; UNIPROT; 0 papers
- GRK6 (G protein-coupled receptor kinase 6): score 0.30; UNIPROT; 0 papers
- INSR (insulin receptor): score 0.30; UNIPROT; 0 papers
- ITK (IL2 inducible T cell kinase): score 0.30; UNIPROT; 0 papers
- JAK3 (Janus kinase 3): score 0.30; UNIPROT; 0 papers
- MARK1 (microtubule affinity regulating kinase 1): score 0.30; UNIPROT; 0 papers
- MAP3K9 (mitogen-activated protein kinase kinase kinase 9): score 0.30; UNIPROT; 0 papers
- NTRK3 (neurotrophic receptor tyrosine kinase 3): score 0.30; UNIPROT; 0 papers
- PDGFRB (platelet derived growth factor receptor beta): score 0.30; UNIPROT; 0 papers
- PRKAA2 (protein kinase AMP-activated catalytic subunit alpha 2): score 0.30; UNIPROT; 0 papers
- BRD2 (bromodomain containing 2): score 0.30; UNIPROT; 0 papers
- RPS6KA3 (ribosomal protein S6 kinase A3): score 0.30; UNIPROT; 0 papers
- TGFBR2 (transforming growth factor beta receptor 2): score 0.30; UNIPROT; 0 papers
- TTN (titin): score 0.30; UNIPROT; 0 papers
- BRD3 (bromodomain containing 3): score 0.30; UNIPROT; 0 papers
- TRRAP (transformation/transcription domain associated protein): score 0.30; UNIPROT; 0 papers
- DCLK1 (doublecortin like kinase 1): score 0.30; UNIPROT; 0 papers
- TNK2 (tyrosine kinase non receptor 2): score 0.30; UNIPROT; 0 papers
- SPEG (striated muscle enriched protein kinase): score 0.30; UNIPROT; 0 papers
- TLK2 (tousled like kinase 2): score 0.30; UNIPROT; 0 papers
- PRKD2 (protein kinase D2): score 0.30; UNIPROT; 0 papers
- MINK1 (misshapen like kinase 1): score 0.30; UNIPROT; 0 papers
- STK26 (serine/threonine kinase 26): score 0.30; UNIPROT; 0 papers
- TRPM7 (transient receptor potential cation channel subfamily M member 7): score 0.30; UNIPROT; 0 papers
- TEX14 (testis expressed 14, intercellular bridge forming factor): score 0.30; UNIPROT; 0 papers
- BRSK1 (BR serine/threonine kinase 1): score 0.30; UNIPROT; 0 papers
- MLKL (mixed lineage kinase domain like pseudokinase): score 0.30; UNIPROT; 0 papers
- EPHA10 (EPH receptor A10): score 0.30; UNIPROT; 0 papers
- WEE2 (WEE2 oocyte meiosis inhibiting kinase): score 0.30; UNIPROT; 0 papers

UMLS: C0278701
